Absent stapes
Homo sapiens, Human Phenotype Ontology gene annotations

Aplasia of the stapes.

Identifier: HP:0011456
Parent terms: is a Abnormal stapes morphology

Genes with this phenotype in their diseases (1):
- STAG2 (STAG2 cohesin complex component): Mullegama-Klein-Martinez syndrome (OMIM:301022, 1/1)
